ASCL3 (achaete-scute family bHLH transcription factor 3)
Homo sapiens, ChEA3 tissue library, adipose

Content: genes co-expressed with the factor in samples of this tissue

Co-expressed genes (300):
RP11-1059L18.1, RP11-16F15.4, RPS15AP7, RP13-619I2.2, GS1-594A7.5, PTP4A1P7, NDUFA5P8, RP11-49I11.3, RBPMS2P1, KRT18P47, GSTM3P1, KHDC1P1, FABP7P2, RP11-428O23.1, FAM90A16, FAM90A9, AB019438.66, IGHV3-33-2, RP11-589M2.1, CT45A9, GTF2IP6, RP11-133N21.12, RP11-655G22.2, CENPIP1, RP11-51L5.4,
NDUFA3P3, RP11-255M6.1, CT45A8, H4C7, TMSB4XP3, AC073415.2, POTEA, CTD-2555K7.1, GRAMD4P4, CH17-60O17.1, OR10J5, RPL7AP12, KRT8P30, FAM90A8, IGHVII-30-1, RP11-366M4.12, CLPSL2, FAM90A18, FAM90A19, RP11-464I4.1, CTD-2269E23.3, CH17-262O2.2, UQCRHP4, RP11-255A11.4, SUB1P2,
SRGNP1, SPINT5P, RAC1P9, RP11-326K13.2, RP11-439I14.3, HMGB1P38, CTD-2269E23.4, SSX9P, RP11-692M12.5, RP11-12L8.2, DNM1P28, RPL30P3, RP11-325M4.2, NFU1P2, RP11-299J3.6, UBTFL10, FAM90A7, RP11-529A4.9, MAGEB6B, RPL23P4, AMMECR1LP1, RP5-849L7.1, AC000111.4, CTB-164L20.1, RP11-160N1.8,
AC096649.1, RP11-19P22.6, RP11-410C4.2, CTC-370J7.1, USP9YP9, RP1-139G21.4, H2AC9P, CTB-47B8.4, HMGN2P22, RP11-164C12.1, RP11-170L3.6, RP11-1081K18.1, MED15P1, RP11-358N4.5, RP11-228O6.2, RP1-90J20.14, AP003385.2, RP11-1079J22.1, KRTAP20-1, RP11-12D5.6, OR9G4, RP11-1137G4.4, RP11-548K12.9, RP11-573C10.1, RP11-1072N2.4,
AC027124.2, RP11-468N14.7, RP11-90P16.2, JKAMPP1, UBE2Q2P8, RP11-164A6.1, NUP58P1, TAS2R38, ELL2P4, SYF2P1, AC090625.1, UQCRFS1P2, RP13-401N8.3, LYPLA2P3, RP11-856M7.7, RP11-598D12.5, BPIFA2, RP11-740C1.2, RP11-14J16.1, CTC-280C13.1, RP11-669M2.2, CTD-2057J6.2, RP11-111A24.2, MTND1P21, COX6CP5,
ATP5F1EP1, RP11-561C5.7, RPL7AP72, RP11-396C23.3, RPL30P6, MTND3P8, RPL13AP, MTHFD2P2, RP11-197O8.1, RP11-274M17.2, PPIAP17, RP11-359P18.5, RP11-1267H10.1, CTA-21C21.1, AC015818.6, MLECP1, DMAC1P1, KRTAP13-3, RP11-686N4.1, RP11-529O20.2, RP11-419N10.6, CTD-2564P9.3, UBL5P3, RP11-334E6.4, RP11-529A4.16,
IGLV3-15, RP11-552J9.1, RP11-554D14.3, OR11Q1P, PPATP2, RP11-339A11.3, AGGF1P7, XXBAC-BCX105G6.11, OR5AL1, AC087651.2, RP11-561G1.3, RPL7P55, IGHVII-31-1, RP1-90J4.2, RPS3, RP11-435I3.1, RP11-140I16.2, SNRPGP19, RP11-132E11.3, RP11-552J9.6, KRTAP3-4P, ZNF736P8Y, SDR42E1P4, AC098592.7, RP11-778D9.9,
RPL15P4, REXO1L11P, KRTAP9-7, UBE2V1P10, RP11-428F18.2, RP1-298M8.1, LL22NC03-30E12.11, ARHGAP23P1, RP11-167H9.1, TRDJ1, OR5H14, FAM24A, RP11-776A13.4, TRMT112P4, RP11-476J6.1, AC006499.5, RP11-346K17.3, RP11-9G10.1, CTBP2P1, RP11-284H12.1, RP11-65E10.1, RP11-1292F20.1, BOD1P1, RP11-432M8.14, BAGE5,
CT47A1, RP11-382F24.1, AC113618.2, BOD1P2, RP11-526I8.2, TRBV17, IGHV3-30-2, GS1-388B5.2, IGLVV-58, RP11-702L6.1, RP11-744K17.3, RP5-1193P9.2, RP11-485B17.3, AC018865.11, KRTAP21-3, MBD3L5, RP13-278H16.2, RP11-539E17.3, RP11-666A1.7, HNRNPRP2, RP11-69M1.1, IGLVVI-25-1, PRSS3P4, CYP2C61P, OR4A45P,
OR10J9P, MCRIP2P2, CTD-3073N11.7, RP11-160C18.5, RAB11AP2, REREP2Y, RP11-744J10.2, RNF10P1, RP1-81D8.4, RP3-378P9.1, CTD-2128F4.1, KATNBL1P1, RP11-812E19.13, RP11-424I3.1, RP11-125O5.2, IGLVIV-59, REXO1L3P, OR4A13P, RP11-626I20.2, CYCSP6, RP11-56L13.4, RBMY1KP, RP11-234P3.4, NDUFB2P1, KRTAP5-14P,
AC006390.4, RP11-215I16.1, AC110754.3, KRTAP20-3, SUMO2P5, TRBV22OR9-2, PGAM3P, MRPS36P3, RP11-536C10.2, RP11-472F14.4, RP11-361F19.1, AC073143.1, CYP46A4P, RP11-450H5.4, DASS-312M4.10, ZNF736P4Y, USP9YP30, GTF2IP22, KRTAP1-4, SLC20A1P3, RP11-174C7.3, AC007562.1, RP5-824H1.1, RFPL4AP5, RP11-762J3.1,
RP11-197B12.1, RP11-640M9.4, RP11-48L13.1, RP13-24G8.2, RP5-998G20.1, DEFB128, RP11-435O11.5, AC027124.3, RP11-566H16.1, LA16C-60G3.5, RP11-554L12.3, RP11-72M10.8, RPL23AP54, RP11-44F21.4, CTD-2151A2.2, RP11-829H16.1, RP4-810F7.1, AL645922.1, CR753845.1, IGLV3-2, H2BC2P, OR4A19P, RPL22P5, RP11-167P23.4, RP11-265D19.7
